Bardet-Biedl syndrome 10
Homo sapiens, Rat Genome Database disease ontology annotations

A Bardet-Biedl syndrome that has material basis in homozygous or compound heterozygous mutation in the BBS10 gene on chromosome 12q21.

Identifier: DOID:0110132
Synonyms: Bardet-Biedl syndrome type 10; BBS10; BBS10-related condition
Parent terms: is a Bardet-Biedl syndrome
Evidence codes: EXP inferred from experiment; IAGP association of genotype and phenotype; ISS sequence or structural similarity

Genes annotated directly (1):
- BBS10 (Bardet-Biedl syndrome 10): EXP from CTD; IAGP from ClinVar; IAGP from OMIM; 23 more
